GO term: cell morphogenesis involved in neuron differentiation
Species: Xenopus tropicalis
Database: Gene Ontology annotations
Description: The process in which the structures of a neuron are generated and organized. This process occurs while the initially relatively unspecialized cell is acquiring the specialized features of a neuron.
Identifier: GO:0048667
Synonyms: neuron morphogenesis involved in differentiation
Parent terms: is a cell morphogenesis; part of neuron development
Child terms with annotated genes: auditory receptor cell morphogenesis (3); axonogenesis (143); photoreceptor cell morphogenesis (1); dendrite morphogenesis (7)
Aspect: biological process
Evidence codes: IBA biological aspect of ancestor

Genes annotated directly (2):
- rb1 (retinoblastoma 1): involved in, IBA
- unk (unkempt family zinc finger): involved in, IBA

Further genes annotated to more specific terms (153):
sema3b, stk35, sema6d, actg1, ephb1, cntn4, celsr2, epha7, slit2, abitram, LOC100494394, cyfip2, ulk1, nrp2, efnb3, map6, myot, app, tenm1, sema3d, sema3fl, whrn, sema4a, l1cam, efna5,
lama1, nptn, ankrd55, aplp1, smo, sema4d, sema3c, cntn2, ssna1, sema3e, efna1, efna2, ephb2, lama3, dcc, arhgef25, ark2c, slitrk4, cntn1, ntn4, usp33, lamb3, nrcam, ntn1, enah,
LOC108645842, draxin, epha3, nfasc, sema4b, foxb1, isl2, spg11, slit1, dscaml1, XB22169588, unc5d, chn1, slit3, unc5c, map1a, tenm2, kifbp, LOC100488704, epha8, efnb1, cfap418, tenm3, chl1, bsg,
LOC100494929, efnb2, sdk2, myo10.2, nptx1, evl, sema5b, vasp, slitrk5, unc5b, slitrk1, sema6c, cntn5, sema3f, cdk5, zdhhc17, ntng1, notch3, neo1, LOC100498128, map1b, dock7, sptbn4, epha5, tenm4,
ush1c, plxna4, efna3, ptpro, epha6, sema3a, lamc2, aplp2, dchs2, ntng2, ulk2, robo1, nrp1, btbd3, rac3, ryk, ctnna2, efna4, ankrd16, lamb4, ephb4, sdc2, ephb3, lamb1, slitrk2,
map1s, cyfip1, unc5a, qars1, sema7a, sema6b, epha4, lama5, sema6a, dag1, slitrk6, pdzd7, dclk1, pak1, sema4c, slitrk3, cdk5r1, epha2, dock10, cdk5r2, spast, boc, nexn, XB5969698, plppr4,
notch1, ctnnd2, mycbp2
